Organism: Homo sapiens
Source: miEAA, NPInter mature

microRNAs (45):
- hsa-miR-100-5p
- hsa-miR-10a-3p
- hsa-miR-10b-3p
- hsa-miR-1250-5p
- hsa-miR-1262
- hsa-miR-1292-5p
- hsa-miR-143-3p
- hsa-miR-181b-3p
- hsa-miR-185-3p
- hsa-miR-199a-5p
- hsa-miR-199b-5p
- hsa-miR-204-3p
- hsa-miR-21-3p
- hsa-miR-214-5p
- hsa-miR-218-1-3p
- hsa-miR-223-3p
- hsa-miR-30e-3p
- hsa-miR-3129-5p
- hsa-miR-324-3p
- hsa-miR-326
- hsa-miR-329-3p
- hsa-miR-362-3p
- hsa-miR-362-5p
- hsa-miR-378a-5p
- hsa-miR-378b
- hsa-miR-378c
- hsa-miR-378d
- hsa-miR-378e
- hsa-miR-378f
- hsa-miR-378h
- hsa-miR-378i
- hsa-miR-384
- hsa-miR-422a
- hsa-miR-4770
- hsa-miR-485-3p
- hsa-miR-495-3p
- hsa-miR-5195-3p
- hsa-miR-520f-3p
- hsa-miR-539-3p
- hsa-miR-541-3p
- hsa-miR-556-3p
- hsa-miR-6088
- hsa-miR-641
- hsa-miR-670-5p
- hsa-miR-7153-5p

microRNA set: RPS8
